# non-spherocytic hemolytic anemia due to hexokinase deficiency

Organism: Homo sapiens
Source: GenCC gene-disease validity submissions

Genes (1):
- HK1 (hexokinase 1): moderate (autosomal recessive, Ambry Genetics); strong (autosomal recessive, Labcorp Genetics (formerly Invitae)) PMID:7655856 PMID:12211198; supportive (autosomal recessive, Orphanet) PMID:12393545; strong (autosomal recessive, PanelApp Australia) PMID:7655856 PMID:12393545

Identifier: MONDO:0009340
